# neurofibroma of spinal cord

Organism: Rattus norvegicus
Source: Rat Genome Database disease ontology annotations
Evidence codes: ISO sequence orthology

Genes annotated directly (1):
- Nf1 (neurofibromin 1): ISO from ClinVar

Identifier: DOID:13742
Synonyms: SPINAL NEUROFIBROMA
Parent terms: is a spinal cancer; is a neurofibroma
